microRNA set: MCM7
Species: Homo sapiens
Database: miEAA, NPInter mature

microRNAs (58):
hsa-miR-103a-2-5p, hsa-miR-107, hsa-miR-125a-3p, hsa-miR-125b-5p, hsa-miR-1283, hsa-miR-139-3p, hsa-miR-15b-5p, hsa-miR-16-1-3p, hsa-miR-1913, hsa-miR-195-3p, hsa-miR-212-5p, hsa-miR-214-3p, hsa-miR-296-3p, hsa-miR-302a-3p, hsa-miR-302b-3p, hsa-miR-302d-3p, hsa-miR-302e, hsa-miR-30c-1-3p, hsa-miR-30c-2-3p, hsa-miR-3184-5p, hsa-miR-324-3p, hsa-miR-330-3p, hsa-miR-331-3p, hsa-miR-335-3p, hsa-miR-342-3p,
hsa-miR-3529-5p, hsa-miR-370-3p, hsa-miR-372-3p, hsa-miR-373-3p, hsa-miR-379-3p, hsa-miR-423-3p, hsa-miR-424-5p, hsa-miR-4270, hsa-miR-4290, hsa-miR-4319, hsa-miR-4676-3p, hsa-miR-497-3p, hsa-miR-503-3p, hsa-miR-519a-3p, hsa-miR-519b-3p, hsa-miR-519c-3p, hsa-miR-519d-3p, hsa-miR-520a-5p, hsa-miR-520b-3p, hsa-miR-520c-3p, hsa-miR-520d-3p, hsa-miR-520d-5p, hsa-miR-520e-3p, hsa-miR-524-3p, hsa-miR-526b-3p,
hsa-miR-548p, hsa-miR-6893-3p, hsa-miR-761, hsa-miR-877-3p, hsa-miR-892c-3p, hsa-miR-9-5p, hsa-miR-93-3p, hsa-miR-933
